skin (part 5 of 6)
Mus musculus, Alliance of Genome Resources curated wild-type expression

Identifier: EMAPA:17525
Parent terms: is a organ; part of integumental system
Child terms with annotated genes: cervical sinus (1); dermis (324); epidermis (719); vibrissa (2127); hair (1025); hair follicle (1476); brown fat (647); limb skin (151); skin gland (57); skin muscle (5); sweat gland (8); back skin (221); tail skin (5); head skin (66); mystacial pad (2140); trunk skin (17); epidermal-dermal junction (3); dermo-epidermal junction (2)
Aspect: anatomical structure
Further genes annotated only to more specific terms: 1364

Genes expressed here, continued:
- Phox2a: (TS22, RNA in situ) PMID:14681479
- Phpt1: (TS22, RNA in situ) PMID:14681479; (TS28, knock-in reporter) PMID:24194600
- Phtf1: (TS28, knock-in reporter) PMID:24194600
- Phyh: (TS26, northern) PMID:10686344; (TS27, northern) PMID:10686344
- Phyhip: (TS26, northern) PMID:10686344; (TS27, northern) PMID:10686344
- Pi4ka (phosphatidylinositol 4-kinase alpha): (TS28, knock-in reporter) PMID:24194600
- Pibf1: (TS28, knock-in reporter) PMID:24194600
- Piezo1 (piezo-type mechanosensitive ion channel component 1): (TS20, RNA in situ) PMID:38411929
- Pigh: (TS28, knock-in reporter) PMID:24194600
- Pigk: (TS22, RNA in situ) PMID:14681479
- Pigm: (TS28, knock-in reporter) PMID:24194600
- Pigp: (TS28, RT-PCR) PMID:12466854
- Pigq: (TS28, knock-in reporter) PMID:24194600
- Pigv: (TS22, RNA in situ) PMID:14681479
- Pikfyve: (TS22, RNA in situ) PMID:14681479
- Pim1: (TS25, RNA in situ) PMID:10713710
- Pim2: (TS25, RNA in situ) PMID:10713710
- Pim3: (TS25, RNA in situ) PMID:10713710
- Pink1: (TS28, knock-in reporter) PMID:24194600
- Pip4k2c: (TS28, knock-in reporter) PMID:24194600
- Pip5k1a: (TS22, RNA in situ) PMID:14681479
- Pip5k1c: (TS28, knock-in reporter) PMID:24194600
- Pisd: (TS22, RNA in situ) PMID:14681479
- Pitrm1: (TS28, RT-PCR) PMID:19877269
- Pitx1: (TS22, RNA in situ) PMID:14681479
- Pitx2: (TS22, knock-in reporter) PMID:17166778; (TS22, RNA in situ) PMID:14681479; 2 more
- Pitx3: (TS22, RNA in situ) PMID:14681479
- Pkd1: (TS28, knock-in reporter) PMID:24194600
- Pkhd1: (TS28, northern) PMID:12191969
- Pkia: (TS22, RNA in situ) PMID:14681479; (TS28, RT-PCR)
- Pkib (protein kinase inhibitor beta, cAMP dependent, testis specific): (TS28, RT-PCR)
- Pklr: (TS22, RNA in situ) PMID:14681479
- Pkm: (TS22, RNA in situ) PMID:14681479
- Pknox1: (TS22, RNA in situ) PMID:12466854
- Pkp1: (TS22, RT-PCR) PMID:27015268; (TS27, western) PMID:15797384
- Pkp3 (plakophilin 3): (TS22, RT-PCR) PMID:23108156; (TS27, western) PMID:15797384
- Pla2g12a: (TS22, RNA in situ) PMID:14681479
- Pla2g2d: (TS28, northern) PMID:10383420
- Pla2g2f: (TS22, RNA in situ) PMID:14681479
- Pla2g3 (phospholipase A2, group III): (TS22, RNA in situ) PMID:14681479
- Pla2g4a: (TS22, RNA in situ) PMID:14681479
- Pla2g4b: (TS28, knock-in reporter) PMID:24194600
- Pla2g4e: (TS22, RNA in situ) PMID:14681479
- Pla2g7: (TS22, RT-PCR) PMID:19164599; (TS28, RT-PCR) PMID:19164599
- Plat (plasminogen activator, tissue): (TS28, knock-in reporter) PMID:24194600
- Plau: (TS22, RNA in situ) PMID:14681479
- Plcb1: (TS22, RNA in situ) PMID:14681479
- Plcb3: (TS22, RNA in situ) PMID:14681479
- Plcb4: (TS28, knock-in reporter) PMID:24194600; (TS22, RNA in situ) PMID:14681479
- Plcd1: (TS23, RNA in situ) PMID:21267068; (TS22, RNA in situ) PMID:14681479
- Plcd3: (TS22, RNA in situ) PMID:14681479
- Plcg1: (TS23, RNA in situ) PMID:21267068
- Plcl2: (TS22, RNA in situ) PMID:14681479
- Plcz1 (phospholipase C, zeta 1): (TS22, RNA in situ) PMID:14681479
- Pld1: (TS22, RNA in situ) PMID:14681479
- Pld3: (TS22, RNA in situ) PMID:14681479
- Plec: (TS26, immunohistochemistry) PMID:9670011
- Plekha3: (TS28, knock-in reporter) PMID:24194600
- Plekha8: (TS28, knock-in reporter) PMID:24194600
- Plin4: (TS28, knock-in reporter) PMID:24194600
- Plk3: (TS28, RT-PCR) PMID:21574244
- Pln: (TS22, RNA in situ) PMID:14681479
- Plod1: (TS22, RNA in situ) PMID:14681479
- Plp1: (TS28, RT-PCR) PMID:9253653
- Plpp1: (TS22, RNA in situ) PMID:14681479
- Plpp3: (TS20, RNA in situ) PMID:19123136; (TS28, knock-in reporter) PMID:24194600; 2 more
- Plpp6: (TS28, knock-in reporter) PMID:24194600
- Plxna3: (TS22, RNA in situ) PMID:14681479
- Plxnb1: (TS22, RNA in situ) PMID:14681479
- Plxnb2: (TS22, RNA in situ) PMID:14681479
- Pmch (pro-melanin-concentrating hormone): (TS28, knock-in reporter) PMID:24194600
- Pmel: (TS22, RNA in situ) PMID:14681479; (TS20, RNA in situ) PMID:14643677; 1 more
- Pmepa1: (TS28, knock-in reporter) PMID:24194600
- Pml: (TS28, RT-PCR)
- Pmm1: (TS22, RNA in situ) PMID:14681479
- Pmp22 (peripheral myelin protein 22): (TS24, RNA in situ) PMID:8847735
- Pmpcb: (TS28, knock-in reporter) PMID:24194600
- Pms1: (TS28, knock-in reporter) PMID:24194600
- Pnck: (TS22, RNA in situ) PMID:14681479; (TS22, RNA in situ) PMID:17953485
- Pnldc1 (poly(A)-specific ribonuclease (PARN)-like domain containing 1): (TS28, RT-PCR) PMID:27515512
- Pnliprp1: (TS22, RNA in situ) PMID:14681479
- Pnn: (TS28, northern) PMID:16427813
- Pno1: (TS27, RNA in situ) PMID:23029399; (TS26, RNA in situ) PMID:23029399; 1 more
- Pnoc (prepronociceptin): (TS28, RT-PCR)
- Pnp: (TS22, RNA in situ) PMID:14681479
- Pnpla1 (patatin-like phospholipase domain containing 1): (TS26, RT-PCR) PMID:28369476
- Pnrc1: (TS22, RNA in situ) PMID:14681479
- Podxl: (TS22, RNA in situ) PMID:14681479
- Pof1b: (TS24, RNA in situ) PMID:17123869; (TS22, RT-PCR) PMID:17123869; 2 more
- Pofut2: (TS22, RNA in situ) PMID:12466854; (TS22, RNA in situ) PMID:14681479
- Pola2: (TS22, RNA in situ) PMID:14681479
- Pold1: (TS22, RNA in situ) PMID:14681479
- Pold2: (TS28, knock-in reporter) PMID:24194600
- Polh: (TS28, northern) PMID:10871396
- Polr1b (polymerase (RNA) I polypeptide B): (TS22, RNA in situ) PMID:14681479
- Polr2b: (TS22, RNA in situ) PMID:14681479
- Polr2l: (TS22, RNA in situ) PMID:14681479
- Pom121: (TS28, knock-in reporter) PMID:24194600
- Pomc: (TS27, RT-PCR) PMID:18057101; (TS28, RT-PCR) PMID:18057101
- Pomt1 (protein-O-mannosyltransferase 1): (TS28, northern) PMID:15383666
- Pomt2: (TS28, northern) PMID:15383666
- Pon1: (TS28, RT-PCR)
- Pon2: (TS28, knock-in reporter) PMID:24194600; (TS28, RT-PCR)
- Pon3: (TS28, RT-PCR)
- Popdc1 (popeye domain cAMP effector 1): (TS28, knock-in reporter) PMID:24194600
- Popdc2 (popeye domain containing 2): (TS20, knock-in reporter) PMID:18189275
- Popdc3: (TS28, knock-in reporter) PMID:24194600
- Por: (TS22, RNA in situ) PMID:14681479; (TS22, western) PMID:10633870; 1 more
- Postn: (TS28, knock-in reporter) PMID:24194600; (TS21, RNA in situ) PMID:12799472; 5 more
- Pou2af1: (TS28, RT-PCR)
- Pou2f3 (POU domain, class 2, transcription factor 3): (TS28, knock-in reporter) PMID:24194600
- Pou3f1 (POU domain, class 3, transcription factor 1): (TS22, RNA in situ) PMID:14681479
- Pou3f2: (TS27, RT-PCR) PMID:15024079; (TS22, RNA in situ) PMID:14681479
- Pou5f1 (POU domain, class 5, transcription factor 1): (TS28, RT-PCR) PMID:12787504; (TS28, northern) PMID:12787504
- Ppard: (TS26, RT-PCR) PMID:25209981; (TS28, RT-PCR)
- Pparg: (TS28, RT-PCR) PMID:21628453; (TS28, knock-in reporter) PMID:24194600
- Ppip5k2: (TS28, knock-in reporter) PMID:24194600
- Ppl: (TS28, knock-in reporter) PMID:24194600
- Ppm1d: (TS28, RT-PCR) PMID:10756097
- Ppm1f: (TS28, RT-PCR)
- Ppm1g: (TS28, RT-PCR)
- Ppox: (TS22, RNA in situ) PMID:14681479; (TS28, RT-PCR)
- Ppp1r11: (TS28, northern) PMID:17342733
- Ppp1r1a: (TS25, immunohistochemistry) PMID:10960791; (TS26, immunohistochemistry) PMID:10960791; 6 more
- Ppp1r26: (TS28, knock-in reporter) PMID:24194600
- Ppp1r35: (TS28, knock-in reporter) PMID:24194600
- Ppp1r9a: (TS28, northern) PMID:12840045
- Ppp1r9b: (TS28, knock-in reporter) PMID:24194600
- Ppp2ca: (TS22, RNA in situ) PMID:14681479
- Ppp2cb: (TS28, knock-in reporter) PMID:24194600
- Ppp2r1a: (TS22, RNA in situ) PMID:14681479
- Ppp3ca: (TS23, RNA in situ) PMID:21267068
- Ppp6r2: (TS28, knock-in reporter) PMID:24194600
- Ppt1: (TS22, RNA in situ) PMID:14681479
- Ppt2: (TS28, knock-in reporter) PMID:24194600
- Pptc7: (TS28, knock-in reporter) PMID:24194600
- Pqbp1: (TS28, western) PMID:16190883; (TS26, western) PMID:16190883
- Prdm14 (PR domain containing 14): (TS28, RT-PCR) PMID:19043588
- Prdm15: (TS28, RT-PCR) PMID:12466854
- Prdx1: (TS24, RT-PCR) PMID:23237955; (TS22, RNA in situ) PMID:14681479
- Prdx2: (TS28, RT-PCR)
- Prdx3: (TS28, RT-PCR)
- Prdx6b: (TS22, RNA in situ) PMID:14681479
- Prelid2: (TS23, RNA in situ) PMID:19847657
- Prelp: (TS28, knock-in reporter) PMID:24194600
- Prf1: (TS28, knock-in reporter) PMID:24194600
- Prg3: (TS28, knock-in reporter) PMID:24194600
- Prickle1: (TS20, RNA in situ) PMID:16487141
- Prim2: (TS22, RNA in situ) PMID:14681479
- Prkab1: (TS28, knock-in reporter) PMID:24194600
- Prkaca (protein kinase, cAMP dependent, catalytic, alpha): (TS28, RT-PCR); (TS22, RNA in situ) PMID:14681479
- Prkacb (protein kinase, cAMP dependent, catalytic, beta): (TS28, RT-PCR)
- Prkag2 (protein kinase, AMP-activated, gamma 2 non-catalytic subunit): (TS22, RNA in situ) PMID:14681479
- Prkar1b: (TS22, RNA in situ) PMID:14681479; (TS28, RT-PCR)
- Prkar2a: (TS28, RT-PCR)
- Prkca: (TS28, RT-PCR)
- Prkcd: (TS28, RT-PCR)
- Prkcg: (TS28, RT-PCR)
- Prkch: (TS28, RT-PCR); (TS28, knock-in reporter) PMID:24194600
- Prkcq: (TS28, knock-in reporter) PMID:24194600; (TS28, RT-PCR)
- Prkcz (protein kinase C, zeta): (TS22, RNA in situ) PMID:14681479; (TS24, RNA in situ) PMID:16931174; 1 more
- Prkd1: (TS28, RT-PCR)
- Prkd3: (TS22, RNA in situ) PMID:14681479
- Prlr: (TS28, RT-PCR)
- Prmt2: (TS28, RT-PCR) PMID:12466854; (TS22, RNA in situ) PMID:14681479
- Prodh2: (TS22, RNA in situ) PMID:14681479
- Prom2: (TS28, knock-in reporter) PMID:24194600
- Prox1: (TS20, immunohistochemistry) PMID:27623309; (TS23, knock-in reporter) PMID:25274728
- Prpf18: (TS28, knock-in reporter) PMID:24194600
- Prpf40a: (TS22, RNA in situ) PMID:14681479
- Prpf6: (TS28, knock-in reporter) PMID:24194600
- Prrx1: (TS22, RNA in situ) PMID:14681479
- Prrx2: (TS22, RNA in situ) PMID:14681479
- Prss12: (TS28, RT-PCR)
- Prss8: (TS28, RT-PCR) PMID:20152175; (TS28, knock-in reporter) PMID:24194600
- Prune1: (TS28, knock-in reporter) PMID:24194600
- Psap: (TS22, RNA in situ) PMID:14681479; (TS28, RT-PCR)
- Psat1: (TS22, RNA in situ) PMID:14681479
- Psca: (TS24, RNA in situ) PMID:11238029
- Psen1: (TS28, knock-in reporter) PMID:24194600; (TS28, RT-PCR)
- Pskh1: (TS28, knock-in reporter) PMID:24194600
- Psmc1: (TS28, RT-PCR)
- Psmc3: (TS22, RNA in situ) PMID:14681479
- Psmc6: (TS28, knock-in reporter) PMID:24194600
- Psmd5: (TS28, knock-in reporter) PMID:24194600
- Psme1: (TS28, knock-in reporter) PMID:24194600
- Psmf1 (proteasome (prosome, macropain) inhibitor subunit 1): (TS28, knock-in reporter) PMID:24194600
- Psmg1: (TS22, RNA in situ) PMID:12466854; (TS28, RT-PCR) PMID:12466854
- Psph: (TS28, knock-in reporter) PMID:24194600
- Ptbp1: (TS24, knock-in reporter) PMID:21423341
- Ptbp2 (polypyrimidine tract binding protein 2): (TS22, RNA in situ) PMID:14681479
- Ptcd3: (TS28, knock-in reporter) PMID:24194600
- Ptch1: (TS26, RNA in situ) PMID:18262513; (TS25, RNA in situ) PMID:11973284; 5 more
- Ptch2: (TS28, RT-PCR) PMID:23123965; (TS28, RT-PCR)
- Pten: (TS23, RNA in situ) PMID:10381580; (TS22, RNA in situ) PMID:14681479
- Ptgdr: (TS28, RT-PCR); (TS28, knock-in reporter) PMID:24194600
- Ptgds: (TS22, RNA in situ) PMID:14681479
- Ptger1 (prostaglandin E receptor 1 (subtype EP1)): (TS26, western) PMID:14632179; (TS27, western) PMID:14632179; 3 more
- Ptger2: (TS26, western) PMID:14632179; (TS27, western) PMID:14632179; 3 more
- Ptger3: (TS28, RT-PCR); (TS26, western) PMID:14632179; 2 more
- Ptger4: (TS28, western) PMID:14632179; (TS26, western) PMID:14632179; 2 more
- Ptges: (TS22, RNA in situ) PMID:14681479
- Ptgs1: (TS26, RT-PCR) PMID:14632179; (TS26, western) PMID:20236942; 2 more
- Ptgs2: (TS28, western) PMID:14632179; (TS26, RT-PCR) PMID:14632179
- Pth1r: (TS21, RNA in situ) PMID:7524627; (TS23, RNA in situ) PMID:7524627; 2 more
- Ptk2: (TS28, RT-PCR)
- Ptk6: (TS28, northern) PMID:7838533
- Ptk7: (TS28, knock-in reporter) PMID:24194600
- Ptms: (TS28, knock-in reporter) PMID:24194600
- Ptn: (TS28, RT-PCR)
- Ptpn11 (protein tyrosine phosphatase, non-receptor type 11): (TS28, RT-PCR)
- Ptpn14: (TS28, knock-in reporter) PMID:24194600
- Ptpn18: (TS28, RT-PCR)
- Ptpn4: (TS28, RT-PCR) PMID:19107198
- Ptprc: (TS26, immunohistochemistry) PMID:33542915; (TS24, immunohistochemistry) PMID:33542915
- Ptprd: (TS24, RNA in situ) PMID:9784606; (TS22, RNA in situ) PMID:14681479; 1 more
- Ptprm: (TS22, RNA in situ) PMID:14681479
- Ptpro: (TS28, RT-PCR)
- Ptprs: (TS24, RNA in situ) PMID:9784606; (TS28, knock-in reporter) PMID:24194600; 1 more
- Ptprv: (TS28, northern) PMID:15042706
- Pttg1ip: (TS28, RT-PCR) PMID:12466854; (TS22, RNA in situ) PMID:12466854; 1 more
- Pum2: (TS28, knock-in reporter) PMID:24194600
- Pura: (TS22, RNA in situ) PMID:14681479
- Pvalb: (TS28, RT-PCR)
- Pwp2: (TS22, RNA in situ) PMID:12466854; (TS28, RT-PCR) PMID:12466854
- Pygo2: (TS26, northern) PMID:17458864; (TS26, western) PMID:17458864; 2 more
- Pyroxd1: (TS23, knock-in reporter) PMID:41772734; (TS28, western) PMID:41772734
- Qprt: (TS22, RNA in situ) PMID:14681479
- Qsox1: (TS24, immunohistochemistry) PMID:18034316
- R3hcc1l (R3H domain and coiled-coil containing 1 like): (TS28, knock-in reporter) PMID:24194600
- R3hdm1: (TS28, knock-in reporter) PMID:24194600
- Rab11a: (TS28, knock-in reporter) PMID:24194600
- Rab11fip5: (TS28, knock-in reporter) PMID:24194600
- Rab23: (TS28, knock-in reporter) PMID:24194600
- Rab24: (TS28, knock-in reporter) PMID:24194600
- Rab27b: (TS28, knock-in reporter) PMID:24194600
- Rab34: (TS28, knock-in reporter) PMID:24194600
- Rab38: (TS23, RNA in situ) PMID:21267068
- Rab3gap2: (TS28, knock-in reporter) PMID:24194600
- Rab3ip: (TS28, knock-in reporter) PMID:24194600
- Rab40c: (TS28, knock-in reporter) PMID:24194600
- Rab43: (TS28, knock-in reporter) PMID:24194600
- Rab4a: (TS28, knock-in reporter) PMID:24194600
- Rab5a: (TS28, knock-in reporter) PMID:24194600
- Rabac1: (TS28, knock-in reporter) PMID:24194600
- Rabl6: (TS28, knock-in reporter) PMID:24194600
- Rad1: (TS28, knock-in reporter) PMID:24194600
- Rad21: (TS22, RNA in situ) PMID:14681479; (TS28, RT-PCR)
- Rad50 (RAD50 double strand break repair protein): (TS28, northern) PMID:8910585; (TS26, northern) PMID:8910585; 1 more
- Rad54b: (TS22, RNA in situ) PMID:14681479
- Raf1: (TS28, northern) PMID:1690378
- Rala: (TS20, RNA in situ) PMID:11025226; (TS24, RNA in situ) PMID:11025226; 1 more
- Ralb: (TS22, RNA in situ) PMID:11025226; (TS24, RNA in situ) PMID:11025226; 1 more
- Ranbp2: (TS28, knock-in reporter) PMID:24194600
- Rap2b (RAP2B, member of RAS oncogene family): (TS28, knock-in reporter) PMID:24194600
- Rapgef1: (TS28, knock-in reporter) PMID:24194600
- Rara: (TS28, RT-PCR); (TS22, RNA in situ) PMID:14681479; 1 more
- Rarb: (TS28, RT-PCR) PMID:1846599; (TS28, northern) PMID:1846599; 1 more
- Rarg: (TS21, RNA in situ) PMID:10842077; (TS28, RT-PCR); 5 more
- Rars1: (TS22, RNA in situ) PMID:14681479
- Rasa1: (TS28, knock-in reporter) PMID:24194600
- Rasa3: (TS28, knock-in reporter) PMID:24194600
- Rasd1: (TS28, knock-in reporter) PMID:24194600
- Rasgrp4: (TS28, immunohistochemistry) PMID:12817022
- Rassf10 (Ras association (RalGDS/AF-6) domain family (N-terminal) member 10): (TS27, RT-PCR) PMID:32047266; (TS26, RT-PCR) PMID:32047266; 1 more
- Rassf8: (TS28, knock-in reporter) PMID:24194600
- Rbfox1: (TS23, immunohistochemistry) PMID:11471052
- Rbl1: (TS26, northern) PMID:7490090; (TS27, northern) PMID:7490090; 1 more
- Rbl2: (TS28, knock-in reporter) PMID:24194600
- Rbm11: (TS28, RT-PCR) PMID:12466854
- Rbm22 (RNA binding motif protein 22): (TS28, knock-in reporter) PMID:24194600
- Rbm34: (TS28, knock-in reporter) PMID:24194600
- Rbm4: (TS22, RNA in situ) PMID:14681479
- Rbm47: (TS28, western) PMID:24916387
- Rbm4b: (TS28, knock-in reporter) PMID:24194600
- Rbms1: (TS28, knock-in reporter) PMID:24194600
- Rbp1: (TS27, western) PMID:26940862
- Rbp4: (TS28, knock-in reporter) PMID:24194600
- Rbp7: (TS27, western) PMID:26940862
- Rcan1: (TS28, RT-PCR) PMID:12466854; (TS22, RNA in situ) PMID:14681479
- Rcc2: (TS28, knock-in reporter) PMID:24194600
- Rcn3: (TS28, knock-in reporter) PMID:24194600
- Rdh10: (TS26, RNA in situ) PMID:18399539; (TS20, RNA in situ) PMID:18399539; 1 more
- Rdh13: (TS22, RNA in situ) PMID:14681479
- Rdx: (TS28, knock-in reporter) PMID:24194600
- Rec8: (TS22, RNA in situ) PMID:14681479; (TS28, knock-in reporter) PMID:24194600
- Recql4: (TS28, knock-in reporter) PMID:24194600
- Ren1: (TS27, northern) PMID:2172970
- Rer1: (TS28, knock-in reporter) PMID:24194600
- Ret: (TS28, RT-PCR)
- Retsat: (TS28, knock-in reporter) PMID:24194600
- Rev3l: (TS28, knock-in reporter) PMID:24194600
- Rexo2: (TS28, knock-in reporter) PMID:24194600
- Rexo4: (TS28, knock-in reporter) PMID:24194600
- Rfx7: (TS28, knock-in reporter) PMID:24194600; (TS22, RNA in situ) PMID:14681479
- Rgcc: (TS28, knock-in reporter) PMID:24194600
- Rgl2: (TS28, RT-PCR)
- Rgma: (TS27, northern) PMID:14749425
- Rgp1: (TS28, knock-in reporter) PMID:24194600
- Rgs2 (regulator of G-protein signaling 2): (TS28, RT-PCR)
- Rgs3: (TS28, northern) PMID:12036301
- Rgs4: (TS28, knock-in reporter); (TS28, RT-PCR)
- Rgs5: (TS28, knock-in reporter); (TS28, RT-PCR)
- Rhbdl3: (TS28, knock-in reporter) PMID:24194600
- Rhoa: (TS23, RNA in situ) PMID:21267068
- Rhobtb2: (TS28, northern) PMID:12426103
- Rhobtb3: (TS28, northern) PMID:12426103
- Rhod: (TS28, RT-PCR)
- Rian: (TS28, northern) PMID:19194500
- Ric8a (RIC8 guanine nucleotide exchange factor A): (TS28, knock-in reporter) PMID:24194600
- Rida: (TS28, RT-PCR)
- Rilpl2: (TS28, knock-in reporter) PMID:24194600
- Rimkla (ribosomal modification protein rimK-like family member A): (TS28, RT-PCR) PMID:21454531
- Rin3: (TS28, knock-in reporter) PMID:24194600
- Rint1: (TS28, knock-in reporter) PMID:24194600
- Riok2: (TS28, knock-in reporter) PMID:24194600
- Ripk4 (receptor-interacting serine-threonine kinase 4): (TS26, immunohistochemistry) PMID:22197488; (TS28, RT-PCR) PMID:12466854; 1 more
- Ripply3: (TS22, RNA in situ) PMID:12466854; (TS28, RT-PCR) PMID:12466854
- Rlim: (TS23, RNA in situ) PMID:10431247
- Rmp64: (TS28, knock-in reporter) PMID:24194600
- Rnase1: (TS28, RT-PCR)
- Rnaset2a: (TS22, RNA in situ) PMID:14681479
- Rnaset2b: (TS22, RNA in situ) PMID:14681479
- Rnf10: (TS28, knock-in reporter) PMID:24194600
- Rnf11: (TS28, RT-PCR) PMID:21574244
- Rnf112 (ring finger protein 112): (TS28, knock-in reporter) PMID:24194600
- Rnf121: (TS28, knock-in reporter) PMID:24194600
- Rnf128 (ring finger protein 128): (TS22, RNA in situ) PMID:14681479
- Rnf13: (TS28, knock-in reporter) PMID:24194600
- Rnf149 (ring finger protein 149): (TS22, RNA in situ) PMID:14681479
- Rnf20: (TS28, knock-in reporter) PMID:24194600
- Rnf225: (TS28, knock-in reporter) PMID:24194600
- Rnf25: (TS28, knock-in reporter) PMID:24194600
- Rnf31: (TS28, knock-in reporter) PMID:24194600
- Rnmt: (TS28, knock-in reporter) PMID:24194600
- Rock1: (TS28, RT-PCR) PMID:17606625; (TS28, northern) PMID:17606625
- Rock2: (TS28, RT-PCR) PMID:17606625; (TS28, northern) PMID:17606625
- Ror1: (TS22, RNA in situ) PMID:14681479
- Rora: (TS28, RT-PCR); (TS22, RNA in situ) PMID:14681479; 3 more
- Rp9: (TS28, knock-in reporter) PMID:24194600
- Rpl10: (TS24, immunohistochemistry) PMID:10234813
- Rpl7l1: (TS28, knock-in reporter) PMID:24194600
- Rpp14: (TS22, RNA in situ) PMID:14681479
- Rpp25: (TS22, RNA in situ) PMID:14681479
- Rps29 (ribosomal protein S29): (TS28, RT-PCR)
- Rps4x: (TS28, RT-PCR)
- Rps5: (TS28, RT-PCR) PMID:12466854
- Rps6ka2 (ribosomal protein S6 kinase A2): (TS28, western) PMID:23123965; (TS22, RNA in situ) PMID:14681479
- Rps6kl1: (TS28, knock-in reporter) PMID:24194600
- Rpsa: (TS28, RT-PCR)
- Rptn: (TS27, northern) PMID:10431239; (TS26, northern) PMID:10431239
- Rras: (TS28, RT-PCR)
- Rras2: (TS28, RT-PCR) PMID:22535521
- Rrm1: (TS22, RNA in situ) PMID:14681479; (TS28, knock-in reporter) PMID:24194600
- Rrp1: (TS28, RT-PCR) PMID:12466854
- Rrp15: (TS27, RNA in situ) PMID:17163456; (TS28, RNA in situ) PMID:17163456; 1 more
- Rrp1b (ribosomal RNA processing 1B): (TS28, RT-PCR) PMID:12466854
- Rrp8: (TS28, knock-in reporter) PMID:24194600
- Rsph1: (TS28, RT-PCR) PMID:12466854; (TS22, RNA in situ) PMID:12466854
- Rspo1: (TS20, RNA in situ) PMID:17041600; (TS28, knock-in reporter) PMID:24194600
- Rspo4: (TS25, RNA in situ) PMID:17035101; (TS23, RNA in situ) PMID:17035101
- Rtkn: (TS28, RT-PCR)
- Rtl1: (TS28, RT-PCR) PMID:15716091; (TS28, northern) PMID:19194500
- Rtl3: (TS28, RT-PCR) PMID:15716091
- Rtl4: (TS28, RT-PCR) PMID:15716091
- Rtl5: (TS28, RT-PCR) PMID:15716091
- Rtl6: (TS28, RT-PCR) PMID:15716091
- Rtl9: (TS28, RT-PCR) PMID:15716091
- Rtn1: (TS26, immunohistochemistry) PMID:33542915; (TS24, immunohistochemistry) PMID:33542915
- Rtn2: (TS22, RNA in situ) PMID:14681479
- Rtn4ip1: (TS28, knock-in reporter) PMID:24194600
- Rtn4r: (TS28, knock-in reporter) PMID:24194600
- Rtraf: (TS28, knock-in reporter) PMID:24194600
- Rufy2: (TS22, immunohistochemistry) PMID:11506704
- Rufy3: (TS28, knock-in reporter) PMID:24194600
- Runx1: (TS22, RNA in situ) PMID:12466854; (TS27, knock-in reporter) PMID:12811823
- Runx1t1: (TS22, RNA in situ) PMID:14681479
- Runx2: (TS22, RNA in situ) PMID:14681479
- Runx3: (TS22, RNA in situ) PMID:14681479; (TS28, knock-in reporter) PMID:24194600
- Rwdd2b: (TS28, RT-PCR) PMID:12466854
- Rxra: (TS26, RT-PCR) PMID:29044125
- Rxrg: (TS22, RNA in situ) PMID:14681479
- Rybp (RING1 and YY1 binding protein): (TS28, northern) PMID:26110923
- Ryk: (TS22, RNA in situ) PMID:14681479; (TS28, RT-PCR)
- S100a10: (TS22, RNA in situ) PMID:14681479
- S100a6: (TS28, knock-in reporter) PMID:24194600
- S100b: (TS22, RNA in situ) PMID:14681479; (TS28, immunohistochemistry) PMID:20830809; 2 more
- S1pr1: (TS28, northern) PMID:11443127
- S1pr2 (sphingosine-1-phosphate receptor 2): (TS28, northern) PMID:11443127
- S1pr3: (TS28, northern) PMID:11443127
- S1pr4 (sphingosine-1-phosphate receptor 4): (TS28, RT-PCR)
- S1pr5: (TS28, northern) PMID:11443127
- Sack1b: (TS23, RNA in situ) PMID:21267068
- Sacm1l: (TS28, knock-in reporter) PMID:24194600
- Samd9l (sterile alpha motif domain containing 9-like): (TS28, knock-in reporter) PMID:21412262
- Samsn1: (TS28, RT-PCR) PMID:12466854; (TS22, RNA in situ) PMID:12466854
- Sars1: (TS28, knock-in reporter) PMID:24194600
- Sart1: (TS28, knock-in reporter) PMID:24194600
- Sat1: (TS22, RNA in situ) PMID:14681479
- Satb1 (special AT-rich sequence binding protein 1): (TS28, knock-in reporter) PMID:24194600; (TS22, RNA in situ) PMID:14681479
- Sbk1: (TS22, RNA in situ) PMID:14681479
- Sbno1: (TS28, RT-PCR) PMID:17045962
- Sbsn: (TS24, RNA in situ) PMID:17330888; (TS23, RNA in situ) PMID:17330888
- Scaf4: (TS28, RT-PCR) PMID:12466854; (TS22, RNA in situ) PMID:14681479; 1 more
- Scamp5: (TS28, knock-in reporter) PMID:24194600
- Scarb1: (TS28, knock-in reporter) PMID:24194600
- Scarf2: (TS28, knock-in reporter) PMID:24194600
- Scd1: (TS21, immunohistochemistry) PMID:22912899; (TS28, RT-PCR) PMID:21628453
- Scd2: (TS22, RNA in situ) PMID:14681479; (TS28, RT-PCR) PMID:21628453
- Scd3: (TS28, RT-PCR) PMID:21628453
- Scg3: (TS28, RT-PCR)
- Scn11a: (TS28, RT-PCR)
- Scn9a: (TS28, RT-PCR)
- Scube1: (TS21, RNA in situ) PMID:11087664
- Scube3: (TS20, RNA in situ) PMID:17258941
- Sdc1: (TS20, immunohistochemistry) PMID:2015796
- Sdc4: (TS28, knock-in reporter) PMID:24194600
- Sdf4: (TS28, RT-PCR)
- Sdha: (TS28, knock-in reporter) PMID:24194600; (TS22, RNA in situ) PMID:14681479
- Sdhb: (TS22, RNA in situ) PMID:14681479; (TS28, knock-in reporter) PMID:24194600
- Sdhc (succinate dehydrogenase complex, subunit C, integral membrane protein): (TS22, RNA in situ) PMID:14681479
- Sdhd (succinate dehydrogenase complex, subunit D, integral membrane protein): (TS22, RNA in situ) PMID:14681479
- Sdr42e1: (TS23, RNA in situ) PMID:21267068
- Sebox: (TS27, northern) PMID:10922053; (TS28, northern) PMID:10922053
- Sele: (TS28, RT-PCR)
- Selenop: (TS24, RNA in situ) PMID:18956332; (TS21, RNA in situ) PMID:18956332; 4 more
- Sem1: (TS28, RT-PCR); (TS22, RNA in situ) PMID:14681479
- Sema3a: (TS22, RNA in situ) PMID:14681479
- Sema3b: (TS23, RNA in situ) PMID:26319580
- Sema3c: (TS22, RNA in situ) PMID:14681479; (TS23, RNA in situ) PMID:26319580
- Sema3f: (TS28, knock-in reporter) PMID:24194600; (TS22, RNA in situ) PMID:9875739; 2 more
- Sema3g: (TS23, RNA in situ) PMID:26319580
- Sema5a: (TS28, knock-in reporter); (TS28, RT-PCR); 1 more
- Sema6a: (TS21, RNA in situ) PMID:9204478; (TS28, knock-in reporter) PMID:24194600
- Sema6c: (TS28, RT-PCR)
- Septin5: (TS28, knock-in reporter) PMID:24194600; (TS22, RNA in situ) PMID:14681479
- Septin7: (TS22, RNA in situ) PMID:14681479
- Serpina5: (TS22, immunohistochemistry) PMID:20229239
- Serpinb10: (TS23, RNA in situ) PMID:21267068
- Serpinb12: (TS28, knock-in reporter) PMID:24194600
- Serpinb2: (TS23, RT-PCR) PMID:8902998; (TS23, immunohistochemistry) PMID:8902998; 4 more
- Serpinb3c: (TS28, RT-PCR) PMID:9828132
- Serpinb5: (TS28, RT-PCR); (TS28, knock-in reporter) PMID:24194600
- Serpinb6a: (TS23, RNA in situ) PMID:9174240
- Serpine2: (TS28, western) PMID:8306878; (TS28, northern) PMID:8306878; 2 more
- Sertad4b: (TS22, RNA in situ) PMID:14681479
- Sesn1: (TS28, knock-in reporter) PMID:24194600
- Set: (TS26, RNA in situ) PMID:10847589
- Setd4: (TS22, RNA in situ) PMID:12466854
- Setd5: (TS22, RNA in situ) PMID:14681479
- Setd6: (TS28, knock-in reporter) PMID:24194600
- Sfn: (TS22, RNA in situ) PMID:14681479; (TS25, RT-PCR) PMID:21574244; 4 more
- Sfrp2: (TS28, northern) PMID:17943183
- Sfrp4: (TS28, northern) PMID:17943183; (TS28, western) PMID:17943183; 2 more
- Sfrp5: (TS22, RNA in situ) PMID:14681479; (TS23, RNA in situ) PMID:21267068
- Sfxn1 (sideroflexin 1): (TS28, knock-in reporter) PMID:24194600
- Sfxn5: (TS28, knock-in reporter) PMID:24194600
- Sgk3: (TS22, RNA in situ) PMID:14681479
- Sgms1: (TS26, RT-PCR) PMID:29044125
- Sgms2: (TS26, RT-PCR) PMID:29044125
- Sgo1: (TS23, knock-in reporter) PMID:28465207; (TS22, RNA in situ) PMID:14681479
- Sgpl1: (TS28, knock-in reporter) PMID:24194600
- Sgpp1 (sphingosine-1-phosphate phosphatase 1): (TS26, RT-PCR) PMID:29044125
- Sgta: (TS28, knock-in reporter) PMID:24194600
- Sh3bgr: (TS22, RNA in situ) PMID:14681479; (TS28, RT-PCR) PMID:12466854
- Sh3tc2: (TS28, knock-in reporter) PMID:24194600
- Shc1 (src homology 2 domain-containing transforming protein C1): (TS22, RT-PCR) PMID:21117147; (TS28, RT-PCR) PMID:21117147
- Shc2: (TS22, RT-PCR) PMID:21117147; (TS28, RT-PCR) PMID:21117147
- Shc3: (TS22, RT-PCR) PMID:21117147; (TS28, RT-PCR) PMID:21117147
- Shc4: (TS22, immunohistochemistry) PMID:21117147; (TS28, RT-PCR) PMID:21117147; 4 more
- Shh: (TS22, RNA in situ) PMID:14681479; (TS26, RNA in situ) PMID:18262513; 9 more
- Shmt1: (TS28, knock-in reporter) PMID:24194600
- Shroom1: (TS22, RNA in situ) PMID:14681479
- Siah1b: (TS22, RNA in situ) PMID:14681479
- Siglec1: (TS28, knock-in reporter) PMID:24194600
- Sik1 (salt inducible kinase 1): (TS22, RNA in situ) PMID:14681479; (TS28, knock-in reporter) PMID:24194600; 1 more
- Sim2: (TS22, RNA in situ) PMID:14681479
- Sipa1l1: (TS28, knock-in reporter) PMID:24194600
- Sirpa: (TS28, knock-in reporter) PMID:24194600
- Six5: (TS22, RNA in situ) PMID:14681479
- Skil: (TS28, RT-PCR) PMID:22767605
- Skint1: (TS27, RT-PCR) PMID:18408721; (TS28, RT-PCR) PMID:18408721
- Skint10: (TS28, RT-PCR) PMID:18408721
- Skint11: (TS28, RT-PCR) PMID:18408721
- Skint2 (selection and upkeep of intraepithelial T cells 2): (TS28, RT-PCR) PMID:18408721
- Skint3: (TS28, RT-PCR) PMID:18408721
- Skint4: (TS28, RT-PCR) PMID:18408721
- Skint5: (TS28, RT-PCR) PMID:18408721
- Skint6: (TS28, RT-PCR) PMID:18408721
- Skint7: (TS28, RT-PCR) PMID:18408721
- Skint8 (selection and upkeep of intraepithelial T cells 8): (TS28, RT-PCR) PMID:18408721
- Skint9: (TS28, RT-PCR) PMID:18408721
- Slc10a3: (TS22, RNA in situ) PMID:14681479
- Slc12a9: (TS22, RNA in situ) PMID:14681479
- Slc13a1: (TS22, RNA in situ) PMID:14681479
- Slc15a2: (TS22, RNA in situ) PMID:14681479
- Slc16a1: (TS22, RNA in situ) PMID:14681479
- Slc16a3: (TS28, knock-in reporter) PMID:24194600
- Slc18a1 (solute carrier family 18 (vesicular monoamine), member 1): (TS28, RT-PCR)
- Slc18a2: (TS22, RNA in situ) PMID:14681479
- Slc19a1: (TS22, RNA in situ) PMID:14681479; (TS22, RNA in situ) PMID:12466854
- Slc1a1: (TS28, knock-in reporter) PMID:24194600; (TS28, RT-PCR)
- Slc1a2: (TS28, RT-PCR)
- Slc1a3: (TS28, knock-in reporter) PMID:24194600
- Slc22a17: (TS22, RNA in situ) PMID:14681479
- Slc22a4: (TS22, RNA in situ) PMID:14681479
- Slc23a3: (TS28, RT-PCR)
- Slc24a5: (TS28, knock-in reporter) PMID:24194600
- Slc25a21: (TS22, RNA in situ) PMID:14681479
- Slc25a25: (TS28, knock-in reporter) PMID:24194600
- Slc25a3: (TS22, RNA in situ) PMID:14681479; (TS28, knock-in reporter) PMID:24194600
- Slc26a1: (TS22, RNA in situ) PMID:14681479
- Slc26a2: (TS28, RT-PCR)
- Slc26a7: (TS22, RNA in situ) PMID:14681479
- Slc27a1: (TS22, RNA in situ) PMID:14681479
- Slc27a4: (TS25, immunohistochemistry) PMID:23271751; (TS26, RT-PCR) PMID:28369476; 1 more
- Slc27a6: (TS22, RNA in situ) PMID:14681479
- Slc2a1: (TS28, RT-PCR) PMID:21574244; (TS28, RT-PCR)
- Slc2a4: (TS28, RT-PCR)
- Slc32a1: (TS22, RNA in situ) PMID:14681479
- Slc35c1: (TS22, RNA in situ) PMID:14681479
- Slc35f2: (TS22, RNA in situ) PMID:14681479
- Slc38a10: (TS22, RNA in situ) PMID:14681479
- Slc38a4: (TS23, RT-PCR) PMID:11820791
- Slc39a1: (TS28, RT-PCR) PMID:14525987; (TS28, northern) PMID:14525987
- Slc39a2: (TS28, RT-PCR) PMID:14525987
- Slc39a3: (TS28, northern) PMID:14525987
- Slc39a7 (solute carrier family 39 (zinc transporter), member 7): (TS28, knock-in reporter) PMID:24194600
- Slc3a1: (TS22, RNA in situ) PMID:14681479
- Slc40a1: (TS28, RT-PCR); (TS28, knock-in reporter) PMID:24194600
- Slc41a1: (TS28, knock-in reporter) PMID:24194600
- Slc43a3: (TS28, knock-in reporter) PMID:24194600
- Slc45a2: (TS21, RNA in situ) PMID:12128226
- Slc45a3 (solute carrier family 45, member 3): (TS28, knock-in reporter) PMID:24194600; (TS22, RNA in situ) PMID:14681479
- Slc46a2: (TS22, northern) PMID:10706709
- Slc46a3: (TS28, knock-in reporter) PMID:24194600
- Slc47a2: (TS28, knock-in reporter) PMID:24194600
- Slc50a1: (TS28, knock-in reporter) PMID:24194600
- Slc5a3: (TS22, RNA in situ) PMID:14681479
- Slc6a12: (TS28, RT-PCR)
- Slc6a13: (TS28, RT-PCR)
- Slc6a8: (TS22, RNA in situ) PMID:14681479
- Slc6a9: (TS28, RT-PCR)
- Slc75a1: (TS28, knock-in reporter) PMID:24194600
- Slc7a8: (TS28, RT-PCR)
- Slc9a1: (TS28, RT-PCR) PMID:21574244; (TS22, RNA in situ) PMID:14681479
- Slc9a6: (TS28, RT-PCR)
- Slc9a8: (TS22, RNA in situ) PMID:14681479
- Slco4c1 (solute carrier organic anion transporter family, member 4C1): (TS22, RNA in situ) PMID:14681479
